# positive regulation of brain-derived neurotrophic factor receptor signaling pathway (GO:0031550)

Organism: Mus musculus
Source: miEAA, GO Annotations indirect mature

microRNAs (13):
mmu-miR-10a-5p, mmu-miR-10b-5p, mmu-miR-1195, mmu-miR-298-5p, mmu-miR-29a-3p, mmu-miR-3089-5p, mmu-miR-327, mmu-miR-339-5p, mmu-miR-665-3p, mmu-miR-706, mmu-miR-709, mmu-miR-804, mmu-miR-876-5p
